Teratocarcinoma
Homo sapiens, DisGeNET, all sources

UMLS: C0206664
Class: Neoplastic Process

Score below 0.1, mostly text-mined (141):
CDKN2A, CDKN2D, F9, REG1A, IL23A, H3P13, CALCA, HLA-A, TP53, PARP1, IL9, KRAS, RPSA, PKNOX1, PLA2G2A, MAPK1, PSMD7, SNCA, SOX2, TP63, ARHGEF2, HHLA1, RABEPK, LANCL1, EBNA1BP2,
ARMH1, OC90, ERVK-32, H3P28, ACHE, ADAR, ADM, AFP, APOE, APP, B2M, CAT, CCK, CD59, CDKN1A, CTNNB1, CTSE, DES, DNASE1, DNMT3B, DRD2, EGF, ELAVL2, ELF4, EPHB2,
ERBB2, FGF3, FGF4, FGF7, FGF8, FGFR2, FLT1, FLT4, FUT1, FUT4, GFAP, GRIK1, GRIK2, H2AX, HDAC2, HLA-E, HOXA1, LCN1, LMNA, LMO2, MEFV, MMP9, NRAS, ROR1, PBX2,
PDCD1, PDGFRA, POU5F1, PPP4C, PSEN1, PTGS2, PTHLH, RARA, RARG, KDM5A, REST, RNF2, RPL17, SEMA3F, SLC7A4, TAL1, TBX1, CRIPTO, CRIPTO3, TERT, TGFA, THBS1, NR2C2, HSP90B1, WNT8A,
WNT2B, FZD5, TRRAP, FZD1, PPM1D, CREG1, SPTLC2, NPEPPS, GDF3, SPATA2, APC2, CLEC10A, FST, CTCF, KDM5B, RAB40B, KDM1A, OSTM1, CD274, ERVW-1, PHF20L1, LINC00328, NCKIPSD, A4GALT, AHI1,
PLSCR4, REXO1, INTS2, ERVK-6, RTN4R, NANOG, WNT10A, ZFP42, RANP1, H19, POU5F1P3, POU5F1P4, RPL17-C18orf32, ERVK-20, ERVK-18, LOC110806263
